signal recognition particle, endoplasmic reticulum targeting
Homo sapiens, Harmonizome dataset GO Cellular Component Annotations 2023

A ribonucleoprotein particle of 325 kDa composed of a 7S (300 nucleotide) RNA molecule and a complex of six different polypeptides. This binds both to the N-terminal signal peptide for proteins destined for the endoplasmic reticulum as they emerge from the large ribosomal subunit and also to the ribosome. This binding arrests further translation thereby preventing the proteins from being released into the cytosol. The SRP-ribosome complex then diffuses to the endoplasmic reticulum where it is bound to the signal recognition particle receptor, which allows resumption of protein synthesis and facilitates the passage of the growing polypeptide chain through the translocon. Through a process involving GTP hydrolysis, the SRP-SRP receptor complex dissociates and SRP returns to the cytosol. Of the six polypeptides of SRP the 54 kDa subunit (SRP54) is the central player. It contains an N-terminal GTPase domain and a C-terminal domain that binds directly to the signal peptide and the SRP RNA. Examples of this component are found in Mus musculus, Saccharomyces cerevisiae and Arabidopsis thaliana. (Gene Ontology, GO_0005786)

Link: http://amigo.geneontology.org/amigo/term/GO:0005786
Set type: cellular component
Association: gene-cellular component associations from curated gene annotations
Measurement: association by literature curation

Genes (6):
SRP14, SRP19, SRP54, SRP68, SRP72, SRP9
